GO term: molybdate ion transport
Species: Arabidopsis thaliana
Database: Gene Ontology annotations
Description: The directed movement of molybdate (MoO4 2-) ions into, out of or within a cell, or between cells, by means of some agent such as a transporter or pore. Molybdate is the bivalent anion derived from molybdic acid.
Identifier: GO:0015689
Parent terms: is a inorganic anion transport
Child terms with annotated genes: molybdate ion export from vacuole (2)
Aspect: biological process
Evidence codes: IDA direct assay; IEA electronic annotation; IMP mutant phenotype

Genes annotated directly (2):
- MOT1 (molybdate transporter 1): acts upstream of or within, IMP PMID:18003916; IDA PMID:18454190 | involved in, IEA
- MOT2 (sulfate transmembrane transporter): acts upstream of or within, IMP PMID:21815974 | involved in, IEA

Genes annotated directly: involved in, IEA (4):
- AT2G23093 (Major facilitator superfamily protein)
- AT3G49310 (Major facilitator superfamily protein)
- AT4G27720 (Major facilitator superfamily protein)
- AT1G64650 (Major facilitator superfamily protein)
